Organism: Drosophila melanogaster
Source: Alliance of Genome Resources curated wild-type expression (part 1 of 2)

Genes expressed here (386):
- ab: (embryonic stage 9, RNA in situ); (embryonic stage 10, RNA in situ)
- Ahcy: (embryonic stage 11, RNA in situ); (embryonic stage 12, RNA in situ)
- AIMP1: (embryonic stage 11, RNA in situ); (embryonic stage 12, RNA in situ)
- Akt: (embryonic stage 12, RNA in situ); (embryonic stage 11, RNA in situ)
- Alh: (embryonic stage 12, RNA in situ); (embryonic stage 11, RNA in situ); 2 more
- alpha-PheRS (Phenylalanyl-tRNA synthetase, alpha-subunit): (embryonic stage 11, RNA in situ); (embryonic stage 12, RNA in situ)
- alpha-Spec: (embryonic stage 12, RNA in situ); (embryonic stage 11, RNA in situ)
- alphaCOP: (embryonic stage 11, RNA in situ); (embryonic stage 12, RNA in situ)
- Amph: (embryonic stage 12, RNA in situ); (embryonic stage 11, RNA in situ)
- Aos1: (embryonic stage 12, RNA in situ); (embryonic stage 11, RNA in situ); 2 more
- Aplip1: (embryonic stage 12, RNA in situ); (embryonic stage 11, RNA in situ)
- Aps (Aps pyrophosphatase): (embryonic stage 11, RNA in situ); (embryonic stage 12, RNA in situ)
- apt: (embryonic stage 9, RNA in situ); (embryonic stage 10, RNA in situ)
- Arf6: (embryonic stage 11, RNA in situ); (embryonic stage 12, RNA in situ)
- Arp1: (embryonic stage 12, RNA in situ); (embryonic stage 11, RNA in situ)
- arr: (embryonic stage 11, RNA in situ); (embryonic stage 12, RNA in situ)
- ath: (embryonic stage 12, RNA in situ); (embryonic stage 11, RNA in situ)
- atl: (embryonic stage 11, RNA in situ); (embryonic stage 12, RNA in situ)
- awd: (embryonic stage 12, RNA in situ); (embryonic stage 11, RNA in situ)
- bap (bagpipe): (embryonic stage 11, immunohistochemistry) PMID:11691840
- bbg: (embryonic stage 15, RNA in situ) PMID:16423565; (embryonic stage 13, RNA in situ) PMID:16423565; 12 more
- BI-1: (embryonic stage 11, RNA in situ); (embryonic stage 12, RNA in situ)
- BicD: (embryonic stage 12, RNA in situ); (embryonic stage 11, RNA in situ)
- bin3: (embryonic stage 11, RNA in situ); (embryonic stage 10, RNA in situ); 2 more
- Blimp-1: (embryonic stage 9, RNA in situ); (embryonic stage 10, RNA in situ)
- boi: (embryonic stage 10, RNA in situ); (embryonic stage 9, RNA in situ); 2 more
- bou: (embryonic stage 10, RNA in situ); (embryonic stage 9, RNA in situ); 2 more
- bowl: (embryonic stage 12, RNA in situ); (embryonic stage 10, RNA in situ); 2 more
- brk: (embryonic stage 12, RNA in situ); (embryonic stage 11, RNA in situ)
- brwl: (embryonic stage 10, RNA in situ); (embryonic stage 9, RNA in situ)
- bsk: (embryonic stage 12, RNA in situ); (embryonic stage 11, RNA in situ)
- Btk: (embryonic stage 12, RNA in situ); (embryonic stage 11, RNA in situ); 2 more
- btsz: (embryonic stage 12, RNA in situ); (embryonic stage 11, RNA in situ)
- bun: (embryonic stage 10, RNA in situ); (embryonic stage 9, RNA in situ)
- by: (embryonic stage 14, RNA in situ) PMID:15030759
- Cad74A: (embryonic stage 12, RNA in situ); (embryonic stage 11, RNA in situ)
- capu: (embryonic stage 11, RNA in situ); (embryonic stage 12, RNA in situ)
- CCT3: (embryonic stage 11, RNA in situ); (embryonic stage 12, RNA in situ)
- CCT4: (embryonic stage 12, RNA in situ); (embryonic stage 11, RNA in situ)
- CCT5: (embryonic stage 11, RNA in situ); (embryonic stage 12, RNA in situ)
- CD98hc: (embryonic stage 11, RNA in situ); (embryonic stage 12, RNA in situ)
- Cdk2 (Cyclin-dependent kinase 2): (embryonic stage 12, RNA in situ); (embryonic stage 11, RNA in situ)
- CG10479: (embryonic stage 11, RNA in situ); (embryonic stage 12, RNA in situ)
- CG10903: (embryonic stage 9, RNA in situ); (embryonic stage 10, RNA in situ)
- CG10939: (embryonic stage 12, RNA in situ); (embryonic stage 11, RNA in situ)
- CG1103: (embryonic stage 9, RNA in situ); (embryonic stage 10, RNA in situ); 2 more
- CG11089: (embryonic stage 12, RNA in situ); (embryonic stage 11, RNA in situ)
- CG11134: (embryonic stage 12, RNA in situ); (embryonic stage 11, RNA in situ)
- CG11275: (embryonic stage 12, RNA in situ); (embryonic stage 11, RNA in situ)
- CG11417: (embryonic stage 12, RNA in situ); (embryonic stage 11, RNA in situ)
- CG11857: (embryonic stage 12, RNA in situ); (embryonic stage 11, RNA in situ); 2 more
- CG12075: (embryonic stage 12, RNA in situ); (embryonic stage 11, RNA in situ)
- CG12576: (embryonic stage 12, RNA in situ); (embryonic stage 11, RNA in situ)
- CG12581: (embryonic stage 11, RNA in situ); (embryonic stage 12, RNA in situ)
- CG12592: (embryonic stage 9, RNA in situ); (embryonic stage 10, RNA in situ)
- CG13033: (embryonic stage 10, RNA in situ); (embryonic stage 11, RNA in situ); 2 more
- CG13185: (embryonic stage 12, RNA in situ); (embryonic stage 11, RNA in situ)
- CG13300: (embryonic stage 11, RNA in situ); (embryonic stage 12, RNA in situ)
- CG1371: (embryonic stage 11, RNA in situ); (embryonic stage 12, RNA in situ)
- CG14427: (embryonic stage 9, RNA in situ); (embryonic stage 10, RNA in situ)
- CG14860: (embryonic stage 12, RNA in situ); (embryonic stage 11, RNA in situ)
- CG1542: (embryonic stage 11, RNA in situ); (embryonic stage 12, RNA in situ)
- CG15628: (embryonic stage 12, RNA in situ); (embryonic stage 11, RNA in situ)
- CG15717: (embryonic stage 11, RNA in situ); (embryonic stage 12, RNA in situ)
- CG1663: (embryonic stage 9, RNA in situ); (embryonic stage 11, RNA in situ); 2 more
- CG18273: (embryonic stage 12, RNA in situ); (embryonic stage 11, RNA in situ)
- CG2310: (embryonic stage 12, RNA in situ); (embryonic stage 11, RNA in situ)
- CG2493: (embryonic stage 11, RNA in situ); (embryonic stage 12, RNA in situ)
- CG2812: (embryonic stage 11, RNA in situ); (embryonic stage 12, RNA in situ); 2 more
- CG2915: (embryonic stage 9, RNA in situ); (embryonic stage 10, RNA in situ)
- CG31121: (embryonic stage 11, RNA in situ); (embryonic stage 9, RNA in situ); 2 more
- CG31381: (embryonic stage 12, RNA in situ); (embryonic stage 11, RNA in situ)
- CG32026: (embryonic stage 11, RNA in situ); (embryonic stage 12, RNA in situ)
- CG32276: (embryonic stage 9, RNA in situ); (embryonic stage 10, RNA in situ)
- CG33672 (uncharacterized protein): (embryonic stage 11, RNA in situ); (embryonic stage 12, RNA in situ)
- CG4194: (embryonic stage 9, RNA in situ); (embryonic stage 10, RNA in situ)
- CG42232: (embryonic stage 9, RNA in situ); (embryonic stage 10, RNA in situ)
- CG42268: (embryonic stage 12, RNA in situ); (embryonic stage 11, RNA in situ)
- CG42507: (embryonic stage 12, RNA in situ); (embryonic stage 11, RNA in situ)
- CG42673: (embryonic stage 12, RNA in situ); (embryonic stage 11, RNA in situ)
- CG4281: (embryonic stage 11, RNA in situ); (embryonic stage 12, RNA in situ)
- CG4455 (uncharacterized protein): (embryonic stage 9, RNA in situ); (embryonic stage 12, RNA in situ); 2 more
- CG4914: (embryonic stage 12, RNA in situ); (embryonic stage 11, RNA in situ)
- CG4972: (embryonic stage 11, RNA in situ); (embryonic stage 12, RNA in situ)
- CG5021: (embryonic stage 11, RNA in situ); (embryonic stage 9, RNA in situ); 2 more
- CG5033: (embryonic stage 12, RNA in situ); (embryonic stage 11, RNA in situ)
- CG5800: (embryonic stage 12, RNA in situ); (embryonic stage 11, RNA in situ)
- CG5885: (embryonic stage 12, RNA in situ); (embryonic stage 11, RNA in situ)
- CG6465 (uncharacterized protein): (embryonic stage 11, RNA in situ); (embryonic stage 12, RNA in situ)
- CG6937: (embryonic stage 12, RNA in situ); (embryonic stage 10, RNA in situ); 2 more
- CG7536: (embryonic stage 12, RNA in situ); (embryonic stage 11, RNA in situ)
- CG7920: (embryonic stage 11, RNA in situ); (embryonic stage 12, RNA in situ)
- CG8001: (embryonic stage 10, RNA in situ); (embryonic stage 9, RNA in situ)
- CG8306: (embryonic stage 10, RNA in situ); (embryonic stage 12, RNA in situ); 2 more
- CG8388: (embryonic stage 9, RNA in situ); (embryonic stage 10, RNA in situ)
- CG8468: (embryonic stage 10, RNA in situ); (embryonic stage 9, RNA in situ)
- CG8545: (embryonic stage 11, RNA in situ); (embryonic stage 12, RNA in situ)
- CG8907: (embryonic stage 11, RNA in situ); (embryonic stage 12, RNA in situ)
- CG8960: (embryonic stage 9, RNA in situ); (embryonic stage 10, RNA in situ)
- CG9300: (embryonic stage 12, RNA in situ); (embryonic stage 11, RNA in situ)
- CG9302: (embryonic stage 11, RNA in situ); (embryonic stage 12, RNA in situ)
- CG9628: (embryonic stage 12, RNA in situ); (embryonic stage 11, RNA in situ)
- CG9799: (embryonic stage 11, RNA in situ); (embryonic stage 12, RNA in situ)
- chas (chascon): (embryonic stage 11, RNA in situ); (embryonic stage 12, RNA in situ)
- chrb: (embryonic stage 9, RNA in situ); (embryonic stage 10, RNA in situ)
- cnc: (embryonic stage 10, RNA in situ); (embryonic stage 9, RNA in situ)
- Cog6: (embryonic stage 12, RNA in situ); (embryonic stage 11, RNA in situ)
- cold: (embryonic stage 12, RNA in situ) PMID:21423573; (embryonic stage 11, RNA in situ) PMID:21423573
- Con (Connectin): (embryonic stage 12, RNA in situ) PMID:1363542; (embryonic stage 11, RNA in situ) PMID:1363542; 2 more
- Cont: (embryonic stage 12, RNA in situ); (embryonic stage 11, RNA in situ)
- Coop: (embryonic stage 10, RNA in situ); (embryonic stage 9, RNA in situ)
- Coq8: (embryonic stage 11, RNA in situ); (embryonic stage 12, RNA in situ)
- cora: (embryonic stage 12, RNA in situ); (embryonic stage 11, RNA in situ)
- Cph: (embryonic stage 12, RNA in situ); (embryonic stage 11, RNA in situ)
- Cpr: (embryonic stage 11, RNA in situ); (embryonic stage 12, RNA in situ)
- CrebA: (embryonic stage 12, RNA in situ); (embryonic stage 11, RNA in situ)
- crim (crimpled): (embryonic stage 12, RNA in situ); (embryonic stage 11, RNA in situ)
- croc: (embryonic stage 10, RNA in situ); (embryonic stage 9, RNA in situ)
- crok: (embryonic stage 12, RNA in situ); (embryonic stage 11, RNA in situ)
- CtIP: (embryonic stage 11, RNA in situ); (embryonic stage 12, RNA in situ); 2 more
- Cyp12d1-d: (embryonic stage 10, RNA in situ); (embryonic stage 12, RNA in situ); 2 more
- Cyp12d1-p: (embryonic stage 10, RNA in situ); (embryonic stage 9, RNA in situ); 2 more
- dachs: (embryonic stage 12, RNA in situ); (embryonic stage 9, RNA in situ); 2 more
- Dcp-1: (embryonic stage 10, RNA in situ); (embryonic stage 11, RNA in situ); 2 more
- deltaCOP: (embryonic stage 12, RNA in situ); (embryonic stage 11, RNA in situ)
- Dg: (embryonic stage 12, immunohistochemistry) PMID:17215867; (embryonic stage 14, immunohistochemistry) PMID:17215867; 2 more
- Diap1: (embryonic stage 9, RNA in situ); (embryonic stage 12, RNA in situ); 2 more
- disco: (embryonic stage 12, RNA in situ); (embryonic stage 11, RNA in situ)
- dlp: (embryonic stage 12, RNA in situ); (embryonic stage 11, RNA in situ); 2 more
- Doc1: (embryonic stage 9, RNA in situ); (embryonic stage 10, RNA in situ); 2 more
- dpy: (embryonic stage 11, RNA in situ); (embryonic stage 12, RNA in situ)
- Dr: (embryonic stage 10, RNA in situ); (embryonic stage 9, RNA in situ)
- Drat: (embryonic stage 11, RNA in situ); (embryonic stage 12, RNA in situ)
- Dred: (embryonic stage 12, RNA in situ); (embryonic stage 11, RNA in situ)
- drm: (embryonic stage 9, RNA in situ); (embryonic stage 10, RNA in situ)
- Dronc (Death regulator Nedd2-like caspase): (embryonic stage 11, RNA in situ); (embryonic stage 12, RNA in situ)
- dsx-c73A: (embryonic stage 12, RNA in situ); (embryonic stage 11, RNA in situ)
- dve: (embryonic stage 9, RNA in situ); (embryonic stage 10, RNA in situ)
- E(spl)m2-BFM: (embryonic stage 12, RNA in situ); (embryonic stage 11, RNA in situ)
- e(y)3: (embryonic stage 11, RNA in situ); (embryonic stage 12, RNA in situ)
- ect: (embryonic stage 13, RNA in situ) PMID:29309404
- ed: (embryonic stage 11, RNA in situ); (embryonic stage 12, RNA in situ)
- eEF1delta: (embryonic stage 11, RNA in situ); (embryonic stage 9, RNA in situ); 2 more
- Egfr: (embryonic stage 10, RNA in situ); (embryonic stage 9, RNA in situ)
- egl: (embryonic stage 11, RNA in situ); (embryonic stage 12, RNA in situ)
- eIF3g1: (embryonic stage 10, RNA in situ); (embryonic stage 12, RNA in situ); 2 more
- eIF3j: (embryonic stage 9, RNA in situ); (embryonic stage 11, RNA in situ); 2 more
- emc (extra macrochaetae): (embryonic stage 12, RNA in situ); (embryonic stage 11, RNA in situ); 2 more
- emei: (embryonic stage 9, RNA in situ); (embryonic stage 10, RNA in situ)
- en: (embryonic stage 10, RNA in situ); (embryonic stage 9, RNA in situ)
- eRF3: (embryonic stage 12, RNA in situ); (embryonic stage 11, RNA in situ)
- ergic53: (embryonic stage 12, RNA in situ); (embryonic stage 11, RNA in situ)
- ERp60: (embryonic stage 11, RNA in situ); (embryonic stage 12, RNA in situ)
- eya: (embryonic stage 12, RNA in situ); (embryonic stage 9, RNA in situ); 2 more
- Fas3: (embryonic stage 11, RNA in situ); (embryonic stage 12, RNA in situ)
- Fbxl7: (embryonic stage 10, RNA in situ); (embryonic stage 9, RNA in situ); 2 more
- fd102C: (embryonic stage 10, RNA in situ); (embryonic stage 9, RNA in situ)
- fj: (embryonic stage 9, RNA in situ); (embryonic stage 10, RNA in situ)
- fkh: (embryonic stage 13, in situ reporter) PMID:1969795; (embryonic stage 12, in situ reporter) PMID:1969795; 4 more
- flz: (embryonic stage 13, RNA in situ) PMID:29309404
- fng: (embryonic stage 10, RNA in situ); (embryonic stage 11, RNA in situ); 2 more
- for (foraging): (embryonic stage 11, RNA in situ); (embryonic stage 9, RNA in situ); 2 more
- fus: (embryonic stage 11, RNA in situ); (embryonic stage 12, RNA in situ)
- fz4: (embryonic stage 11, RNA in situ) PMID:11335117; (embryonic stage 12, RNA in situ) PMID:11335117
- Galphaq: (embryonic stage 12, RNA in situ); (embryonic stage 11, RNA in situ)
- Gbs-70E: (embryonic stage 12, RNA in situ); (embryonic stage 11, RNA in situ)
- gce: (embryonic stage 9, RNA in situ); (embryonic stage 11, RNA in situ); 2 more
- gcl: (embryonic stage 11, RNA in situ); (embryonic stage 12, RNA in situ)
- GEFmeso: (embryonic stage 12, RNA in situ); (embryonic stage 11, RNA in situ)
- Gfat2 (Glutamine:fructose-6-phosphate aminotransferase 2): (embryonic stage 12, RNA in situ); (embryonic stage 11, RNA in situ)
- Gli: (embryonic stage 11, RNA in situ); (embryonic stage 12, RNA in situ)
- GluRIIC: (embryonic stage 12, RNA in situ); (embryonic stage 11, RNA in situ)
- Glut4EF: (embryonic stage 12, RNA in situ); (embryonic stage 11, RNA in situ)
- GlyRS: (embryonic stage 12, RNA in situ); (embryonic stage 11, RNA in situ)
- Glys: (embryonic stage 12, RNA in situ); (embryonic stage 11, RNA in situ)
- Gmppb: (embryonic stage 12, RNA in situ); (embryonic stage 11, RNA in situ)
- grn: (embryonic stage 12, RNA in situ); (embryonic stage 11, RNA in situ)
- grnd: (embryonic stage 10, RNA in situ); (embryonic stage 12, RNA in situ); 2 more
- Gsc: (embryonic stage 12, in situ reporter) PMID:26053861; (embryonic stage 11, in situ reporter) PMID:26053861
- gukh: (embryonic stage 12, RNA in situ); (embryonic stage 11, RNA in situ)
- heph: (embryonic stage 12, RNA in situ); (embryonic stage 9, RNA in situ); 2 more
- HGTX: (embryonic stage 11, RNA in situ); (embryonic stage 10, RNA in situ); 2 more
- hid: (embryonic stage 12, RNA in situ); (embryonic stage 9, RNA in situ); 2 more
- Hnf4: (embryonic stage 11, RNA in situ); (embryonic stage 12, RNA in situ)
- Hpf1 (Histone PARylation factor 1): (embryonic stage 10, RNA in situ); (embryonic stage 9, RNA in situ)
- Hr3: (embryonic stage 12, RNA in situ); (embryonic stage 11, RNA in situ)
- Hr39: (embryonic stage 11, RNA in situ); (embryonic stage 12, RNA in situ)
- Hr78: (embryonic stage 11, RNA in situ); (embryonic stage 12, RNA in situ)
- Hsp60A: (embryonic stage 12, RNA in situ); (embryonic stage 11, RNA in situ)
- ihog (interference hedgehog): (embryonic stage 12, RNA in situ); (embryonic stage 11, RNA in situ)
- ImpE2 (Ecdysone-inducible gene E2): (embryonic stage 12, RNA in situ); (embryonic stage 10, RNA in situ); 2 more
- indra: (embryonic stage 11, RNA in situ); (embryonic stage 12, RNA in situ); 2 more
- Inx3: (embryonic stage 11, RNA in situ); (embryonic stage 12, RNA in situ)
- Ip6k: (embryonic stage 12, RNA in situ); (embryonic stage 11, RNA in situ)
- janA: (embryonic stage 10, RNA in situ); (embryonic stage 9, RNA in situ); 2 more

Structure: foregut primordium
A(n) primordium that develops into some foregut.
Identifier: FBbt:00005535
Parent terms: is a primordium
Child terms with annotated genes: esophagus primordium (15); proventriculus inclusive primordium (1)
